Organism: Caenorhabditis elegans
Source: WormBase phenotype annotations

Genes whose perturbation gives this phenotype (4):
- eat-16 (RGS domain-containing protein;Regulator of G-protein signaling 7): (allele) WBPaper00004721
- goa-1 (Guanine nucleotide-binding protein G(o) subunit alpha): (allele) WBPaper00004721
- unc-64 (Syntaxin-1A homolog): (allele) WBPaper00004721
- ocrl-1 (Rho-GAP domain-containing protein): (allele) WBPaper00004721

Phenotype: isoflurane resistant
Animals fail to respond to the concentration of the volatile anesthetic isoflurane that elicits a response in control animals. Alternatively, animals require increased concentration or longer exposure to this compound to elicit the response compared to control animals.
Identifier: WBPhenotype:0001619
Parent terms: is a anesthetic resistant; is a chemical resistant
